# stabilization of membrane potential

Organism: Homo sapiens
Source: Gene Ontology annotations
Aspect: biological process
Evidence codes: IDA direct assay; IEA electronic annotation

The accomplishment of a non-fluctuating membrane potential, the electric potential existing across any membrane arising from charges in the membrane itself and from the charges present in the media on either side of the membrane.

Genes annotated directly (2):
- CLCN2 (chloride voltage-gated channel 2): involved in, IEA
- KCNN4 (potassium calcium-activated channel subfamily N member 4): involved in, IDA PMID:18796614

Identifier: GO:0030322
Parent terms: is a regulation of membrane potential
